# S-acetyltransferases (SACTT)

Organism: Drosophila melanogaster
Source: FlyBase gene groups

Members (1):
- muc (midline uncoordinated)

Identifier: FBgg0001633
Parent terms: subgroup of Acetyltransferases (ACTT)
